Organism: Homo sapiens
Source: Harmonizome dataset GeneSigDB Published Gene Signatures
Set type: PubMedID
Association: gene-PubMedID associations by PubMedID of publication reporting gene signature
Measurement: association by data aggregation

Genes (127):
ACOX1, BDNF, BIRC3, CASP8, CCNA2, CCNB1, CCND3, CCNE1, CCNE2, CDC14B, CDC25A, CDC27, CDC45, CDC6, CDKN1C, CDT1, CDX2, CFLAR, DBF4, DDB2, EN2, EPOR, ERCC1, ERCC3, ERCC4,
ERCC5, ERCC6, FAS, FGF9, FGFR2, FGFR3, GADD45A, GADD45B, H1-0, H1-10, H2AC17, H2AC19, H2AC6, H2AC7, H2AX, H2BC11, H2BC5, H3-3B, H4C15, HBEGF, HOXA11, HOXA4, HOXA5, HOXA7, HOXA9,
HOXD8, IGF1R, IGF2R, LHX2, MAGEA1, MAGEA11, MAGEA12, MAGEA2, MAGEA3, MAGEA4, MAGEA6, MAGEA8, MAGEB4, MCL1, MCM4, MEGF9, MNX1, MRE11, MSX1, MSX2, NFKB1, NFKB2, NKX2-2, NKX2-5, NKX3-2,
NPAT, NTF3, ORC2, PA2G4, PBX3, PCNA, PDGFRA, PEX1, PEX11B, PEX13, PEX14, PEX19, PEX2, PEX5, PEX7, PIK3C3, PITX1, PITX3, PMS2, POLD4, POLE, POLE2, PPARD, PRAME, PROX1,
PRRX1, RAD1, RAD51B, RAD51C, RAD52, RASGRF1, RECQL, REL, RELB, RFC4, RPA1, RRM2, SIX1, SMARCA2, TANK, TGFA, TNF, TNFAIP3, TNFRSF10B, TNFRSF1A, TRAF2, TRAF6, UVRAG, VEGFA, VEGFC,
XPC, XRCC4

Set: 14562049-Table2
Study: PMID:14562049
Link: http://genesigdb.org/genesigdb/signaturedetail.jsp?signatureId=14562049-Table2
